# Fetal Growth Retardation

Organism: Homo sapiens
Source: DisGeNET, curated associations
Class: Disease or Syndrome

Associated genes (20):
- IGF2 (insulin like growth factor 2): score 0.90; CTD, GENOMICS_ENGLAND; 3 papers
- IGF1R (insulin like growth factor 1 receptor): score 0.70; CTD; 1 papers
- NOS3 (nitric oxide synthase 3): score 0.69; CTD; 1 papers
- AGT (angiotensinogen): score 0.60; CTD; 1 papers
- COMT (catechol-O-methyltransferase): score 0.42; CTD; 1 papers
- SAMD9 (sterile alpha motif domain containing 9): score 0.42; CTD; 1 papers
- ORC1 (origin recognition complex subunit 1): score 0.40; CTD; 1 papers
- NSD2 (nuclear receptor binding SET domain protein 2): score 0.40; GENOMICS_ENGLAND; 1 papers
- GINS1 (GINS complex subunit 1): score 0.40; GENOMICS_ENGLAND; 1 papers
- REN (renin): score 0.35; CTD; 1 papers
- MMP2 (matrix metallopeptidase 2): score 0.32; CTD; 1 papers
- CTH (cystathionine gamma-lyase): score 0.31; CTD; 1 papers
- GLUD1 (glutamate dehydrogenase 1): score 0.31; CTD; 1 papers
- ACTA2 (actin alpha 2, smooth muscle): score 0.30; CTD; 1 papers
- DES (desmin): score 0.30; CTD; 1 papers
- MNX1 (motor neuron and pancreas homeobox 1): score 0.30; GENOMICS_ENGLAND; 1 papers
- RBP1 (retinol binding protein 1): score 0.30; CTD; 1 papers
- SOD1 (superoxide dismutase 1): score 0.30; CTD; 1 papers
- DLK1 (delta like non-canonical Notch ligand 1): score 0.30; CTD; 1 papers
- LINC00908 (long independently transcribed non-coding RNA 908): score 0.30; CTD; 1 papers

UMLS: C0015934
